Transcription factor: BARHL2 (BarH like homeobox 2)
Species: Homo sapiens
Database: ChEA3, ARCHS4 co-expression library
Content: the 300 genes whose expression follows the factor's most closely across public RNA-seq samples

Co-expressed genes (300):
MAP6, UNCX, KIF5C, LHX2, PTH2, CNIH2, LHX5, MAP1B, STMN2, ELAVL3, NHLH1, LHX9, LARP7P4, CBLN1, BRSK2, STMN4, INA, CELF5, ELAVL4, STMN3, MDGA1, ISLR2, PRR35, CTXN1, GNG3,
FNDC5, CBLN3, DMRTA2, GPC2, ZIC1, SCRT1, EOMES, GDAP1L1, NALF1, GDI1, CNTN2, NDRG4, TUBA1A, LINGO1, LHX1, PHF21B, TRH, GABRA6, SYT5, DPYSL4, DDAH2, TCAF1, GPM6A, ATP6V1G2, APC2,
ENO2, DCC, GNG8, GAP43, GABRD, UCHL1, NACAD, MYT1, TBR1, TUBB2B, ZFHX2, NCAM1, TAGLN3, PRRT2, KLHL35, NRN1, CHST8, NXPH3, NFASC, TTC9B, SLC8A2, PCBP4, SEZ6L2, EBF3, CLIP3,
CHN2, MAPT, CABP7, RAB3A, PPFIA4, GRM4, MPP3, APBB1, RND2, POU2F2, SCRT2, LRRIQ1, CADM3, ELFN1, CASTOR3P, SRRM3, APLP1, NMNAT2, GPR153, SORCS2, SSBP3, NRXN2, SCAMP5, SYP, CAMK2N2,
TMEM200B, STAG2, FAM131B, CELF3, GTF2IP1, FAM219A, PPP2R5B, BRSK1, SRCIN1, BASP1, NLGN2, STXBP1, DTX3, MEX3A, NKAIN4, ONECUT2, INSM1, CACNG7, CACNB3, BEGAIN, ZIC4, SEPTIN3, REEP2, MTCL1, DPYSL3,
CRMP1, SINHCAFP3, ZSCAN18, GAL3ST4, ZFHX4, RUNDC3A, ASIC1, TMSB10, RIMS3, KLHDC8B, DUSP8, CHRNA4, RPS15AP38, CNGB1, SBK1, ANO8, CCNO, H3-3A, MAPK8IP2, DIRAS1, AGAP1, MATCAP1, CDKN1C, CCNI, GPR162,
SV2A, CPNE9, KIAA0408, NOVA1, CCDC184, NKAIN1, LEMD1, ST18, IGSF21, CNTNAP2, AMPH, FAM171A2, CELSR3, NYAP1, RBFOX3, CPLX2, NEFM, DPYSL5, CARMIL3, KCNC1, ATCAY, RSPO3, GDF11, NAV1, LCMT2,
TAFA5, PRR36, KCNJ9, KNDC1, MCF2L, RAB6B, UBE2QL1, SVBP, EFS, MSANTD3-TMEFF1, MAB21L2, ZBTB18, CDK5R2, TMEM59L, RUFY3, SMARCA4, TTC3, ARVCF, CAMKK2, TTBK1, TPSG1, GALNT8, GDF1, KHDRBS3, CEND1,
PTOV1, SNAP91, PRKCG, TMEM121B, TUBB4A, GFY, ANKRD13B, SULT4A1, B3GAT1, MINDY2, SYT2, UBE2R2, ELAVL2, RTN1, DRAXIN, SLC17A6, TEKT2, KALRN, SCNN1D, GNAO1, TMEM151B, CA11, CLVS2, KCNQ2, DALRD3,
LENG9, NAT14, TMEM200C, DYNC1I2, IQSEC3, DYNLT2B, CLSTN3, DNER, SHISA6, TIAM1, PAGR1, PALM, ZNF428, JPH4, SOX12, OLFM1, CELF4, MAPK8IP1, ZNF48, SLIT1, KIF3C, PIANP, GRIN2C, SVOP, CCDC34,
HNRNPA1P40, TMEM35A, EBF2, NGRN, SLC12A5, GNAS, H3P6, EMX2, LRRC55, NPM1P40, TCEAL5, ANK3, DRC5, NDN, WASF3, SYT11, ZNF618, STX1B, SHC2, MIDN, KLC1, NKX6-2, CTNND2, PKD1, ARK2C,
NAP1L2, ADGRL1, BSN, KCNK9, BEX2, ATP1A3, MYO16, ZNF358, MGAT3, NHLH2, NDUFB8, NOVA2, MT-ND3, DIRAS2, KIF5A, GABBR1, CDH18, BARHL1, DLG4, RAB15, KCNN1, NSG1, PHYHIP, TCEAL7, TSPAN18
